cryptococcosis
Homo sapiens, Rat Genome Database disease ontology annotations

An opportunistic mycosis that results in fungal infection and has material basis in Cryptococcus neoformans or Cryptococcus gattii.

Identifier: DOID:12053
Synonyms: Busse-Buschke's disease; cryptococcal infection; cryptococcoses; European cryptococcosis; torula; Toruloses
Parent terms: is a fungal infectious disease; is a opportunistic mycosis
Child terms with annotated genes: cryptococcal meningitis (3)
Evidence codes: ISO sequence orthology

Genes annotated directly (11):
- CD86 (CD86 molecule): ISO PMID:16790753
- MARCO (macrophage receptor with collagenous structure): disease progression, ISO PMID:28298522
- CCL2 (C-C motif chemokine ligand 2): ISO PMID:11714821
- CD40 (CD40 molecule): treatment, ISO PMID:16552046
- BTK (Bruton tyrosine kinase): exacerbates, ISO PMID:23820392
- SFTPC (surfactant protein C): ISO PMID:27596810
- CHIA (chitinase acidic): ISO PMID:18482441
- IL4R (interleukin 4 receptor): ISO PMID:18954266
- IL23A (interleukin 23 subunit alpha): severity, ISO PMID:16393998; ISO PMID:22342846
- CXCL8 (C-X-C motif chemokine ligand 8): ISO PMID:27596810
- IL33 (interleukin 33): ISO PMID:27596810

Further genes annotated to more specific terms (3):
MBL2 PDCD1 CD274
